Gene list: Bacteria translocation, dataset: 93ebcbb1a8246645d5c787034c6858ff
Species: Homo sapiens
Database: Enrichr library Enrichr Users Contributed Lists 2020
Set type: gene lists contributed by users
Resource: https://maayanlab.cloud/Enrichr

Genes (745):
AADACL3, ABHD12B, ABHD16B, ABRA, ACOT1, ACOT2, ACTBL2, ACTL10, ADAD2, ADCK5, AKR1B10, AKR1B15, ALG14, AMER1, AMMECR1L, AMOTL1, AMZ1, ANAPC16, ANGPTL4, ANKAR, ANKFN1, ANKRD13A, ANKRD23, ANKRD24, ANKRD29,
ANKRD35, ANKRD46, ANKRD60, ANKS6, ANO3, ANO5, ANO6, APCDD1, ARK2C, ARL13B, ARL6IP6, ARRDC4, ARX, ASB11, ASB15, ASB6, ASB7, ASPRV1, ATAD5, ATP6V0E2, ATXN1L, B2M, B4GALNT4, BANF2, BARHL2,
BEND2, BLOC1S1, BNIPL, BPIFA2, BPIFA3, BRCA1, BRF1, BROX, BSX, BTLA, C1QL2, C1S, C2CD5, CA2, CA9, CALML4, CAMP, CAMSAP1, CBFA2T3, CBLN4, CC2D2A, CC2D2B, CCDC107, CCDC112, CCDC116,
CCDC12, CCDC122, CCDC124, CCDC125, CCDC13, CCDC138, CCDC154, CCDC17, CCDC171, CCDC27, CCDC42, CCDC50, CCDC63, CCDC80, CCER1, CCNJL, CCNYL1, CCNYL2, CCNYL3, CD163, CD300LG, CDC14B, CDC14C, CDC20B, CDC42EP5,
CDC50B, CDCA3, CDPF1, CDRT4, CENPM, CENPP, CEP120, CERS3, CHAF1A, CHMP7, CIB4, CILP2, CIMAP1C, CISD2, CITED4, CKAP2L, CLASP1, CLDN7, CLEC14A, CLEC4D, CLNK, CLPTM1L, CLVS2, CLYBL, CMTM8,
CNBD1, CNST, COA5, COL6A3, COL7A1, COMMD1, COMMD6, COMMD7, COX7B2, COX7C, CPLX3, CPNE9, CPSF4L, CRYGN, CSRNP2, CST11, CYB5D2, DACT3, DAND5, DAW1, DCAF4, DCAF4L1, DCAF4L2, DCDC2B, DCLRE1C,
DCP1B, DCST1, DCST2, DEDD, DEDD2, DENND2C, DEPDC5, DFFB, DHODH, DHRS3, DHTKD1, DNHD1, DOK1, DPEP1, DPPA2, DPY19L3, DRGX, DSEL, DTNA, DYDC1, DZIP3, E2F7, ECSCR, EDA, EFCAB3,
EFCAB8, EFNB1, EGFLAM, EMC2, EME1, EML5, ENTHD1, EPC1, EPHA10, ERCC2, ERICH1, ESCO2, EVI5, F8A1, F8A2, F8A3, FAM110C, FAM117B, FAM151B, FAM163A, FAM163B, FAM167A, FAM170B, FAM171B, FAM180A,
FAM24A, FAM24B, FAM3D, FAM43B, FAM47A, FAM47B, FAM47C, FAM47DP, FAM53A, FAM76A, FAM78B, FAM81A, FBLN7, FBXL14, FBXL16, FBXO15, FBXO16, FBXO45, FBXO47, FBXO48, FGFBP3, FLCN, FMC1, FMC1-LUC7L2, FMR1NB,
FNDC3B, FNDC7, FOXD4, FOXD4L1, FOXD4L3, FOXD4L4, FOXD4L5, FOXD4L6, FREM1, FRG2, FRG2B, FRG2C, FUNDC2, GABPB2, GALNTL6, GALP, GAPT, GATA2, GATA6, GCOM1, GDF10, GDPD1, GID4, GIMAP1, GIMAP7,
GJB1, GKN2, GP1BB, GPATCH4, GPC2, GPR180, GPX8, GRXCR2, GTF2H4, GTF3C4, GTSF1L, HDGFL1, HDX, HGSNAT, HIGD2A, HIGD2B, HNRNPM, HORMAD1, HORMAD2, HRC, HSCB, HSFY1, HSFY2, IER3, IFNL1,
IFNL2, IFNL3, IGFBPL1, IGFL2, IGFL3, IGFL4, IGSF11, IGSF5, IGSF9, IKBIP, IL17RE, IL2RG, IL31, IL34, IRAK1BP1, IRGQ, ISCA2, ISM2, IST1, ITGB1BP1, ITPRIPL1, JAM2, JOSD2, JSRP1, KANK4,
KHDRBS2, KIAA0753, KIAA1958, KIF18B, KIF2B, KIF7, KLHDC8B, KLHL14, KLHL33, KLK9, KPRP, KRT24, KRT25, KRT28, KRT71, KRT74, KRTAP27-1, KRTCAP2, KY, L3MBTL4, LCA5, LCA5L, LCE1B, LCE1C, LCE1E,
LCLAT1, LCP1, LETM2, LHFPL4, LIN54, LIPK, LIX1, LMAN1, LMF1, LPIN3, LRBA, LRIT3, LRRC2, LRRC34, LRRC45, LRRC52, LRRFIP2, LRRN4, LSM14B, LURAP1L, LYPD2, LYPD4, LYRM9, LZIC, LZTS2,
MADCAM1, MAF1, MAGEB5, MAMDC4, MANEAL, MARVELD2, MATN1, MATN2, MATN3, MBLAC2, MDGA2, MEI1, MEIG1, MEPE, METTL21C, MFF, MFSD12, MFSD6L, MIB2, MID1IP1, MIER3, MIPOL1, MISP, MNDA, MOSPD2,
MPZL3, MROH8, MRPL10, MRPS9, MS4A13, MS4A4A, MS4A4E, MTHFR, MTIF3, MUC20, MVB12A, MXRA7, MYPN, MYZAP, N4BP1, NADK2, NAIF1, NANP, NCBP1, NCCRP1, NDEL1, NDUFS7, NFAM1, NFATC1, NFATC4,
NHLH1, NICN1, NIPAL1, NKAIN1, NKD1, NLRP2, NLRP4, NLRP6, NLRP7, NME3, NMRAL1, NOP9, NOXO1, NPAS2, NPR1, NPS, NRBP2, NRF1, NRN1L, NRSN1, NT5M, NUDT17, NUP35, NUS1, OCIAD2,
OCM, OCM2, OIT3, OLFML2A, ONECUT3, OR10A2, OR10A5, OR10AD1, OR10V1, OR13C9, OR1B1, OR1D2, OR1D4, OR1D5, OR1N1, OR1N2, OR2A14, OR2AG1, OR2AG2, OR2C1, OR2L2, OR2L3, OR2L5, OR2L8, OR2W3,
OR2Y1, OR2Z1, OR3A1, OR3A3, OR4C11, OR4C16, OR4C6, OR4D2, OR4K2, OR4S2, OR51B2, OR52A5, OR52E4, OR52H1, OR52R1, OR5D14, OR5M11, OR5T2, OR6B2, OR6B3, OR6Y1, OR8K5, OR8U1, OR8U9, OR9G1,
OTOA, OTOP1, OTOR, OTOS, PACRGL, PAIP2B, PANX3, PATE4, PDCL2, PDZD4, PHF13, PIH1D2, PIK3R6, PKMYT1, PLA2G2C, PLD6, PLEKHG5, PM20D1, PNPLA5, POLR2M, PPP1R14D, PPP1R1C, PRDM16, PRIMA1, PRRC1,
PSD, PTCRA, PUS10, PWWP2B, PYHIN1, QSOX2, R3HCC1, R3HDML, RAB11FIP3, RALYL, RASAL3, RASGEF1B, RBBP4, RBM46, RDH10, RGMB, RGS7BP, RIBC1, RIMS4, RNASE12, RNF149, RNF168, RNF183, RNF187, RNF38,
ROMO1, ROPN1, ROPN1B, RPL22L1, RPL24, RPUSD4, RRM2B, RTP1, RTP4, RUNDC1, RUNDC3B, RUNX1T1, RWDD2B, S100Z, SACK1C, SACK1G, SAMD1, SAMD10, SAMD11, SAMD3, SAMD7, SAMD9L, SAYSD1, SCAMP1, SCEL,
SCFD2, SCGB1C1, SCGB1C2, SCGB2A1, SCGB2A2, SCP2D1, SDHAF1, SECISBP2, SEPTIN10, SESN3, SFRP5, SGPP2, SGSM1, SH2D5, SH3D19, SH3RF2, SHISA4, SLC16A4, SLC25A36, SLC26A11, SLC35F5, SLC36A1, SLC38A10, SLC38A11, SLC38A6,
SLC38A9, SLC47A1, SLC47A2, SLC6A19, SLFNL1, SMIM14, SNRNP48, SNX31, SPACA4, SPATA25, SPATA4, SPINK13, SPRN, SPTSSA, SPTSSB, SRFBP1, SRXN1, SSBP4, SSU72, STRC, STRCP1, STRN, STT3B, SULT1C3, SULT1C4,
SUSD3, SYDE1, SYNE3, SYNE4, SYNPO2, TAF12, TAF1B, TAMM41, TAOK2, TAPT1, TAS2R38, TBC1D5, TBPL2, TCEAL3, TCEAL5, TCF23, TCN2, TEKT4, TEKTL1, TET3, TICAM1, TIGIT, TLDC2, TMC4, TMC8,
TMCC3, TMED6, TMEM117, TMEM154, TMEM161B, TMEM17, TMEM184A, TMEM200B, TMEM200C, TMEM201, TMEM202, TMEM204, TMEM205, TMEM207, TMEM229B, TMEM37, TMEM52B, TMEM64, TMEM65, TMEM68, TMEM72, TMEM92, TMUB1, TNS4, TOMM20,
TOP3B, TOR1AIP2, TPRG1L, TRAK2, TRAM1L1, TRGV1, TRGV2, TRGV3, TRGV4, TRGV5, TRGV8, TRIM43, TRIM43B, TRIM49, TRIM49B, TRIM49C, TRIM49D1, TRIM49D2, TRIM51, TRIM51G, TRIM64, TRIM64B, TRIM64C, TRIM67, TRIM71,
TRIM77, TRIML2, TRNP1, TSLP, TSPYL1, TSPYL6, TSTD2, TTC14, TTC24, TTC36, TTC39B, TXLNB, TXNDC16, TYW3, UBB, UBE2F, UBQLNL, UBXN2A, UBXN2B, UNC13D, UNC45B, UPK2, UPK3A, USH1G, UTF1,
VANGL1, VCF1, VKORC1L1, VMA12, VWA3B, WBP2NL, WDR81, WDSUB1, WIPF2, WNT7B, WNT9A, XIRP1, XKRX, XRRA1, YDJC, YIPF7, YTHDC2, ZBTB48, ZC3H18, ZCCHC12, ZCCHC18, ZCWPW2, ZDHHC23, ZFP92, ZKSCAN7,
ZMYM5, ZNF362, ZNF384, ZNF428, ZNF488, ZNF575, ZNF709, ZNF800, ZNF804A, ZNF827, ZNF831, ZNF846, ZNF852, ZNRF4, ZPBP2, ZPLD1, ZSCAN5A, ZSCAN5B, ZSCAN5C, ZSCAN5DP
